Organism: Homo sapiens
Source: Enrichr library GWAS Catalog 2025
Set type: genes mapped to variants associated with a trait
Resource: https://www.ebi.ac.uk/gwas

Genes (32):
BACH2, BNC2, BRCA2, CNTLN, DEF8, DTNBP1, ERBIN, FLACC1, FOXP1, GAS2L3, HERC2, HLA-DQA1, IRF4, KRT5, LPP, MC1R, NR1H4, OCA2, PRKN, RALY, SCYL2, SEC16A, SLC17A8, SLC45A2, SPATA33,
SRC, ST3GAL1, TP63, TPRG1, TRPS1, TUBB3, TYR

Gene set: SQUAMOUS CELL CARCINOMA
